Organism: Homo sapiens
Source: Probes & Drugs

Targets (7):
- AKT2 (AKT serine/threonine kinase 2): inhibitor, allosteric modulator; biochemical pActivity 7.74; cellular pActivity 7.72
- AKT1 (AKT serine/threonine kinase 1): inhibitor, allosteric modulator; biochemical pActivity 8.28; cellular pActivity 7.58; drug target
- CLK1 (CDC like kinase 1): biochemical pActivity 6.51
- AKT3 (AKT serine/threonine kinase 3): biochemical pActivity 6.37; cellular pActivity 7.69
- CHRM1 (cholinergic receptor muscarinic 1): biochemical pActivity 5.86
- MKNK2 (MAPK interacting serine/threonine kinase 2): biochemical pActivity 6.48
- FLT1 (fms related receptor tyrosine kinase 1): biochemical pActivity 6.68

Compound: BAY1125976
